Organism: Homo sapiens
Source: Enrichr library DisGeNET
Set type: genes associated with a disease
Resource: https://www.disgenet.org

Genes (10):
ARPC3 FDPS MVD MVK POROK4 SART3 SLC17A9 SSH1 TP53 XRS

Gene list: Porokeratosis, Disseminated Superficial Actinic
